Set: negative regulation of inflammatory response to antigenic stimulus
Species: Homo sapiens
Database: Harmonizome dataset GO Biological Process Annotations
Description: Any process that stops, prevents, or reduces the frequency, rate, or extent of an inflammatory response to an antigenic stimulus. (Gene Ontology, GO_0002862)
Link: http://amigo.geneontology.org/amigo/term/GO:0002862
Set type: biological process
Association: gene-biological process associations from curated gene annotations
Measurement: association by literature curation

Genes (9):
ADCYAP1, GPX1, GPX2, IL10, IL12B, IL20RB, NOD2, PSMB4, SELENOS
